glycoprotein transport
Sus scrofa, Gene Ontology annotations

The directed movement of a glycoprotein, a protein that contains covalently bound glycose (i.e. monosaccharide) residues, into, out of or within a cell, or between cells, by means of some agent such as a transporter or pore.

Identifier: GO:0034436
Parent terms: is a protein transport; is a carbohydrate derivative transport
Aspect: biological process
Evidence codes: IEA electronic annotation

Genes annotated directly (2):
- ABCG1 (ATP binding cassette subfamily G member 1): involved in, IEA
- VLDLR (very low density lipoprotein receptor): involved in, IEA
